GO term: npBAF complex
Species: Drosophila melanogaster
Database: Gene Ontology annotations
Description: A SWI/SNF-type complex that is found in neural stem or progenitor cells, and in human contains actin and proteins encoded by the ARID1A/BAF250A or ARID1B/BAF250B, SMARCD1/BAF60A, SMARCD3/BAF60C, SMARCA2/BRM/BAF190B, SMARCA4/BRG1/BAF190A, SMARCB1/BAF47, SMARCC1/BAF155, SMARCE1/BAF57, SMARCC2/BAF170, PHF10/BAF45A, ACTL6A/BAF53A genes. The npBAF complex is essential for the self-renewal/proliferative capacity of the multipotent neural stem cells.
Identifier: GO:0071564
Parent terms: is a SWI/SNF superfamily-type complex
Aspect: cellular component
Evidence codes: IBA biological aspect of ancestor

Genes annotated directly (1):
- Snr1 (Snf5-related 1): part of, IBA
